GO term: lysosomal membrane
Species: Rattus norvegicus
Database: Gene Ontology annotations
Description: The lipid bilayer surrounding the lysosome and separating its contents from the cell cytoplasm.
Identifier: GO:0005765
Synonyms: lysosome membrane
Parent terms: is a lytic vacuole membrane; part of lysosome
Child terms with annotated genes: azurophil granule membrane (2); endolysosome membrane (8); lysosomal proton-transporting V-type ATPase complex (7); phagolysosome membrane (3); chaperone-mediated autophagy translocation complex (1); cytoplasmic side of lysosomal membrane (5); cytolytic granule membrane (5); autolysosome membrane (6); lysosomal HOPS complex (2)
Aspect: cellular component
Evidence codes: EXP inferred from experiment; IBA biological aspect of ancestor; IDA direct assay; IEA electronic annotation; ISO sequence orthology; ISS sequence or structural similarity; NAS non-traceable author statement; TAS traceable author statement

Genes annotated directly (64):
- Abca2 (ATP binding cassette subfamily A member 2): located in, IDA PMID:11157071; IDA PMID:12210128; ISS; IEA; 1 more
- Abcb6 (ATP binding cassette subfamily B member 6): located in, IDA PMID:18160489; ISS; IEA; ISO
- Abcb9 (ATP binding cassette subfamily B member 9): located in, IEA; ISS; ISO
- Arl8a (ARF like GTPase 8A): is active in, IBA | located in, IEA
- Arl8b (ARF like GTPase 8B): colocalizes with, ISS; IEA | is active in, IBA; ISO | located in, ISS; IEA; ISO
- Atp6v0c (ATPase H+ transporting V0 subunit C): is active in, ISS; ISO | located in, IEA
- Atp6v1d (ATPase H+ transporting V1 subunit D): is active in, IEA; ISO | located in, IEA
- Atxn3 (ataxin 3): is active in, ISS; ISO | located in, ISS; IEA
- Cd63 (Cd63 molecule): located in, EXP PMID:1634775; ISS; IEA; ISO
- Clcn7 (Cl-/H+ antiporter 7): is active in, IBA | located in, EXP PMID:18449189; IEA; ISO
- Cln5 (CLN5 lysosomal BMP synthase): is active in, IBA | located in, ISO
- Cubn (cubilin): located in, EXP PMID:9478979; IEA
- Depdc5 (DEP domain containing 5, GATOR1 subcomplex subunit): is active in, IBA; IEA; ISO | located in, IEA
- Eef1a1 (eukaryotic translation elongation factor 1 alpha 1): located in, TAS
- Gfap (glial fibrillary acidic protein): located in, TAS
- Gimap5 (GTPase, IMAP family member 5): located in, EXP PMID:28223986; IEA; ISO
- Gpr137c (G protein-coupled receptor 137C): is active in, IBA | located in, IEA; ISO
- Hsp90aa1 (heat shock protein 90 alpha family class A member 1): located in, NAS PMID:18644871
- Hsp90ab1 (heat shock protein 90 alpha family class B member 1): located in, IDA PMID:18644871
- Hspa8 (heat shock protein family A (Hsp70) member 8): is active in, ISO | located in, IDA PMID:18644871; IDA PMID:9038169; ISS; IEA
- Kcnk6 (potassium two pore domain channel subfamily K member 6): located in, IDA PMID:28381826; IEA; ISO
- Lamp1 (lysosome associated membrane protein 1): is active in, IBA; ISO | located in, ISS; IEA; ISO
- Lamp2 (lysosome associated membrane protein 2): is active in, IBA; ISO | located in, IDA PMID:11082038; EXP PMID:1794981; IDA PMID:18644871; EXP PMID:2590192; 4 more
- Lamtor1 (late endosomal/lysosomal adaptor, MAPK and MTOR activator 1): is active in, ISS; IBA; ISO | located in, ISS; IEA; ISO
- Lamtor1l1 (late endosomal/lysosomal adaptor, MAPK and MTOR activator 1 like 1): is active in, ISS; IBA; ISO | located in, ISS; IEA; ISO
- Lamtor3 (late endosomal/lysosomal adaptor, MAPK and MTOR activator 3): is active in, ISS; IEA; ISO
- Laptm4a (lysosomal protein transmembrane 4 alpha): is active in, IBA | located in, ISS; ISO
- Mcoln1 (mucolipin TRP cation channel 1): is active in, IBA; ISO | located in, IDA PMID:17613490; ISO
- Mcoln3 (mucolipin TRP cation channel 3): is active in, IBA | located in, ISO
- Mfsd1 (major facilitator superfamily domain containing 1): is active in, IEA; ISO | located in, IEA; ISO
- Mfsd8 (major facilitator superfamily domain containing 8): is active in, IBA | located in, IEA; ISO
- Mtor (mechanistic target of rapamycin kinase): is active in, ISO | located in, ISS; IEA; ISO
- Ncstn (nicastrin): located in, IDA PMID:12736250
- P2rx4 (purinergic receptor P2X 4): is active in, ISO | located in, IDA PMID:24817123; IEA; ISO
- Prmt1 (protein arginine methyltransferase 1): is active in, ISO | located in, ISS; IEA
- Psen1 (presenilin 1): located in, IDA PMID:12736250
- Rab7a (RAB7A, member RAS oncogene family): is active in, ISO | located in, EXP PMID:16040606; IEA; ISO
- Rnf167 (ring finger protein 167): is active in, IEA; ISO | located in, ISS; IEA; ISO
- Rptor (regulatory associated protein of MTOR, complex 1): is active in, IEA; ISO | located in, ISO
- RT1-Db1 (RT1 class II, locus Db1): is active in, IBA | located in, ISO
- Sar1a (secretion associated, Ras related GTPase 1A): is active in, IEA; ISO | located in, IEA
- Sar1b (secretion associated, Ras related GTPase 1B): is active in, IEA; ISO | located in, ISS; IEA
- Scarb2 (scavenger receptor class B, member 2): is active in, IBA | located in, TAS PMID:1715871; ISS; IEA; ISO
- Slc11a2 (solute carrier family 11 member 2): is active in, IBA | located in, IDA PMID:16449358; ISS; IEA; ISO
- Slc15a3 (solute carrier family 15 member 3): is active in, IBA | located in, IDA PMID:11336635; IEA; ISO
- Slc17a5 (solute carrier family 17 member 5): is active in, IEA; ISO | located in, ISS; IEA; ISO
- Slc17a9 (solute carrier family 17 member 9): is active in, ISO | located in, ISS; IEA
- Slc36a1 (solute carrier family 36 member 1): located in, EXP PMID:11390972; EXP PMID:12598615; IEA
- Slc45a1 (solute carrier family 45, member 1): is active in, ISS; ISO | located in, IEA
- Slc46a3 (solute carrier family 46, member 3): is active in, IBA; ISO | located in, ISS; IEA; ISO
- Slc66a1 (solute carrier family 66 member 1): is active in, IBA | located in, IDA PMID:23169667; IEA; ISO
- Stx7 (syntaxin 7): located in, IDA PMID:15133481
- Stx8 (syntaxin 8): located in, IDA PMID:15133481
- Syt7 (synaptotagmin 7): located in, EXP PMID:10725327; IEA; ISO
- Szt2 (SZT2 subunit of KICSTOR complex): is active in, IBA | located in, IEA; ISO
- Tmem106b (transmembrane protein 106B): is active in, IBA | located in, EXP PMID:24357581; ISS; IEA; ISO
- Tmem175 (transmembrane protein 175): is active in, ISO | located in, EXP PMID:23436907; ISS; IEA; ISO
- Tmem63a (transmembrane protein 63a): is active in, ISO | located in, ISO
- Tpcn1 (two pore segment channel 1): is active in, IBA | located in, IEA; ISS; ISO
- Tsc1 (TSC complex subunit 1): is active in, ISS; ISO | located in, ISS; IEA
- Vamp7 (vesicle-associated membrane protein 7): is active in, IBA | located in, IDA PMID:10459012; IDA PMID:15133481; IEA
- Vamp8 (vesicle-associated membrane protein 8): located in, EXP PMID:10982406; IDA PMID:15133481; IEA; ISO
- Vps18 (VPS18 core subunit of CORVET and HOPS complexes): is active in, IEA; ISO | located in, IEA; ISO
- Vps39 (VPS39 subunit of HOPS complex): is active in, ISO | located in, ISO

Genes annotated directly: located in, ISS; IEA; ISO (52):
- Abca3 (ATP binding cassette subfamily A member 3)
- Abcd1 (ATP binding cassette subfamily D member 1)
- Abhd6 (abhydrolase domain containing 6, acylglycerol lipase)
- Acp2 (acid phosphatase 2, lysosomal)
- Acp3 (acid phosphatase 3)
- Arf5 (ARF GTPase 5)
- Arf6 (ARF GTPase 6)
- Atp1b1 (ATPase Na+/K+ transporting subunit beta 1)
- Atp6ap2 (ATPase H+ transporting accessory protein 2)
- Cd1d1 (CD1d1 molecule)
- Cdip1 (cell death-inducing p53 target 1)
- Fcmr (Fc mu receptor)
- Ffar4 (free fatty acid receptor 4)
- Flcn (folliculin)
- Glmp (glycosylated lysosomal membrane protein)
- Ifitm3 (interferon induced transmembrane protein 3)
- Kif5b (kinesin family member 5B)
- Litaf (lipopolysaccharide-induced TNF factor)
- Lrrc8a (leucine rich repeat containing 8 VRAC subunit A)
- Lrrc8e (leucine rich repeat containing 8 VRAC subunit E)
- Mapkap1 (MAPK associated protein 1)
- Marchf2 (membrane associated ring-CH-type finger 2)
- Mlst8 (MTOR associated protein MLST8)
- Neu3 (neuraminidase 3)
- Plaat3 (phospholipase A and acyltransferase 3)
- Plekhm1 (pleckstrin homology and RUN domain containing M1)
- Psen2 (presenilin 2)
- Rab12 (RAB12, member RAS oncogene family)
- Rragb (Ras-related GTP binding B)
- Sec13 (SEC13, nuclear pore and COPII component)
- Sidt2 (SID1 transmembrane family, member 2)
- Slc12a9 (solute carrier family 12, member 9)
- Slc15a4 (solute carrier family 15 member 4)
- Slc29a3 (solute carrier family 29 member 3)
- Slc30a2 (solute carrier family 30 member 2)
- Slc30a3 (solute carrier family 30 member 3)
- Slc30a4 (solute carrier family 30 member 4)
- Slc35f6 (solute carrier family 35, member F6)
- Slc38a7 (solute carrier family 38, member 7)
- Slc39a8 (solute carrier family 39 member 8)
- Slc3a2 (solute carrier family 3 member 2)
- Slc49a4 (solute carrier family 49 member 4)
- Slc7a5 (solute carrier family 7 member 5)
- Svip (small VCP interacting protein)
- Syt11 (synaptotagmin 11)
- Tab2 (TGF-beta activated kinase 1/MAP3K7 binding protein 2)
- Tmem163 (transmembrane protein 163)
- Tmem165 (transmembrane protein 165)
- Tmem45b (transmembrane protein 45b)
- Vopp1 (VOPP1 WW domain binding protein)
- Vti1b (vesicle transport through interaction with t-SNAREs 1B)
- Wdr81 (WD repeat domain 81)

Genes annotated directly: located in, IEA (22):
- Litafd (LITAF domain containing)
- Kics2 (KICSTOR subunit 2)
- Itm2c (integral membrane protein 2C)
- Tm9sf1 (transmembrane 9 superfamily member 1)
- Borcs6 (BLOC-1 related complex subunit 6)
- Borcs8 (BLOC-1 related complex subunit 8)
- Rmc1 (regulator of MON1-CCZ1)
- Vamp9 (vesicle-associated membrane protein 9)
- Acp4 (acid phosphatase 4)
- Cd164 (CD164 molecule)
- AABR07048992.1
- Spns1 (SPNS lysolipid transporter 1, lysophospholipid)
- Haus8l2 (HAUS augmin-like complex, subunit 8 like 2)
- Hpse (heparanase)
- Cd68 (Cd68 molecule)
- Tspan1 (tetraspanin 1)
- M6pr (mannose-6-phosphate receptor, cation dependent)
- Mmd (monocyte to macrophage differentiation-associated)
- Ap5m1 (adaptor related protein complex 5 subunit mu 1)
- Fnip2 (folliculin interacting protein 2)
- Borcs7 (BLOC-1 related complex subunit 7)
- Tmem59 (transmembrane protein 59)

Genes annotated directly: is active in, IBA | located in, ISS; IEA; ISO (19):
Clcn3, Clcn4, Cyb561a3, Hps6, Lamp3, Laptm4b, Lmbrd1, Pip4p1, Pip4p2, Rnf13, Rnf152, Slc11a1, Slc38a9, Slc48a1, Sppl2b, Tecpr1, Tmem192, Tmem79, Trim23

Genes annotated directly: located in, IEA; ISO (59):
- Atp10b (ATPase phospholipid transporting 10B)
- Osbpl11 (oxysterol binding protein-like 11)
- Slc7a14 (solute carrier family 7, member 14)
- Slc31a2 (solute carrier family 31 member 2)
- Atp6v1g1 (ATPase H+ transporting V1 subunit G1)
- Tmbim1 (transmembrane BAX inhibitor motif containing 1)
- Chmp1a (charged multivesicular body protein 1A)
- Chmp3 (charged multivesicular body protein 3)
- Gba1 (glucosylceramidase beta 1)
- Tm6sf1 (transmembrane 6 superfamily member 1)
- Slc37a3 (solute carrier family 37, member 3)
- Chmp6 (charged multivesicular body protein 6)
- Slc39a14 (solute carrier family 39 member 14)
- Osbpl10 (oxysterol binding protein-like 10)
- Sting1 (stimulator of interferon response cGAMP interactor 1)
- RT1-DMb (RT1 class II, locus DMb)
- Gpr137 (G protein-coupled receptor 137)
- Marchf1 (membrane associated ring-CH-type finger 1)
- Wdr24 (WD repeat domain 24)
- Tmem9 (transmembrane protein 9)
- Lrba (LPS responsive beige-like anchor protein)
- Gpr143 (G protein-coupled receptor 143)
- Tpcn2 (two pore segment channel 2)
- Slc2a6 (solute carrier family 2 member 6)
- Mfsd12 (major facilitator superfamily domain containing 12)
- Spag9 (sperm associated antigen 9)
- Vps33b (VPS33B, late endosome and lysosome associated)
- Seh1l (SEH1-like nucleoporin)
- Rab44 (RAB44, member RAS oncogene family)
- Gpr137b (G protein-coupled receptor 137B)
- Marchf8 (membrane associated ring-CH-type finger 8)
- Tfeb (transcription factor EB)
- RT1-DMa (RT1 class II, locus DMa)
- Sppl2a (signal peptide peptidase-like 2A)
- Tmem9b (TMEM9 domain family, member B)
- Fnip1 (folliculin interacting protein 1)
- Neu1 (neuraminidase 1)
- Rilp (Rab interacting lysosomal protein)
- Chmp5 (charged multivesicular body protein 5)
- Npc1 (NPC intracellular cholesterol transporter 1)
- Elapor1 (endosome-lysosome associated apoptosis and autophagy regulator 1)
- Abca5 (ATP binding cassette subfamily A member 5)
- Ubxn6 (UBX domain protein 6)
- Rab39a (RAB39A, member RAS oncogene family)
- Chmp7 (charged multivesicular body protein 7)
- Cln3 (CLN3 lysosomal/endosomal transmembrane protein, battenin)
- Osbpl9 (oxysterol binding protein-like 9)
- Slc30a10 (solute carrier family 30, member 10)
- Oca2 (OCA2 melanosomal transmembrane protein)
- Atp13a2 (ATPase cation transporting 13A2)
- Plekhm2 (pleckstrin homology and RUN domain containing M2)
- Rragd (Ras-related GTP binding D)
- Slc26a11 (solute carrier family 26 member 11)
- Ctns (cystinosin, lysosomal cystine transporter)
- Tasl (TLR adaptor interacting with endolysosomal SLC15A4)
- Mios (meiosis regulator for oocyte development)
- Borcs5 (BLOC-1 related complex subunit 5)
- Tfe3 (transcription factor binding to IGHM enhancer 3)
- Wdr59 (WD repeat domain 59)

Genes annotated directly: located in, ISO (52):
- AABR07057423.1
- Anxa2 (annexin A2)
- Anxa6 (annexin A6)
- Atg16l1 (autophagy related 16-like 1)
- Atraid (all-trans retinoic acid-induced differentiation factor)
- Chmp1b (charged multivesicular body protein 1B)
- Chmp2a (charged multivesicular body protein 2A)
- Chmp2b (charged multivesicular body protein 2B)
- Chmp4b (charged multivesicular body protein 4B)
- Chmp4c (charged multivesicular body protein 4C)
- Clec10a (C-type lectin domain containing 10A)
- Clec16a (C-type lectin domain containing 16A)
- Ctsd (cathepsin D)
- Dtx3l (deltex E3 ubiquitin ligase 3L)
- Entpd4 (ectonucleoside triphosphate diphosphohydrolase 4)
- Hgsnat (heparan-alpha-glucosaminide N-acetyltransferase)
- Ifitm1 (interferon induced transmembrane protein 1)
- Ifitm2 (interferon induced transmembrane protein 2)
- Itfg2 (integrin alpha FG-GAP repeat containing 2)
- Klc2 (kinesin light chain 2)
- Laptm5 (lysosomal protein transmembrane 5)
- Marchf9 (membrane associated ring-CH-type finger 9)
- Mcoln2 (mucolipin TRP cation channel 2)
- Meak7 (MTOR associated protein MEAK7)
- Minar2 (membrane integral NOTCH2 associated receptor 2)
- Mitf (melanocyte inducing transcription factor)
- Mreg (melanoregulin)
- Myo7a (myosin VIIA)
- Ocln (occludin)
- Ostm1 (osteoclastogenesis associated transmembrane protein 1)
- Pgap6 (post-GPI attachment to proteins 6)
- Pla2g4e (phospholipase A2, group IVE)
- Rictor (RPTOR independent companion of MTOR, complex 2)
- Rnf183 (ring finger protein 183)
- RT1-CE5 (RT1 class I, locus CE5)
- RT1-Da (RT1 class II, locus Da)
- Slc36a4 (solute carrier family 36 member 4)
- Slc9b2 (solute carrier family 9 member B2)
- Snx14 (sorting nexin 14)
- Spaar (small regulatory polypeptide of amino acid response)
- Tm4sf19 (transmembrane 4 L six family member 19)
- Tm4sf5 (transmembrane 4 L six family member 5)
- Tmem203 (transmembrane protein 203)
- Tmem63b (transmembrane protein 63B)
- Tmem63c (transmembrane protein 63c)
- Traf3ip3 (TRAF3 interacting protein 3)
- Treml4 (triggering receptor expressed on myeloid cells-like 4)
- Uba1 (ubiquitin-like modifier activating enzyme 1)
- Ube2m (ubiquitin-conjugating enzyme E2M)
- Vps13a (vacuolar protein sorting 13 homolog A)
- Vps13b (vacuolar protein sorting 13 homolog B)
- Vps13c (vacuolar protein sorting 13 homolog C)

Genes annotated directly: is active in, ISO (4):
Ppt1, Atp6ap1, Lamtor5, Nprl2

Genes annotated directly: is active in, ISS; ISO | located in, ISS; IEA; ISO (4):
- Tsc2 (TSC complex subunit 2)
- Rraga (Ras-related GTP binding A)
- Rheb (Ras homolog, mTORC1 binding)
- Irgm (immunity-related GTPase M)

Genes annotated directly: is active in, IBA (13):
- Clcn5 (Cl-/H+ antiporter 5)
- Clcn6 (Cl-/H+ antiporter 6)
- Tmem106a (transmembrane protein 106A)
- Sppl2c (signal peptide peptidase like 2C)
- B2m (beta-2 microglobulin)
- RT1-Bb (RT1 class II, locus Bb)
- Atp6v0d2 (ATPase H+ transporting V0 subunit D2)
- RT1-Ba (RT1 class II, locus Ba)
- Hps4 (HPS4, biogenesis of lysosomal organelles complex 3 subunit 2)
- Lamp5 (lysosome associated membrane protein 5)
- Tmem44 (transmembrane protein 44)
- RT1-Ha (RT1 class II, locus Ha)
- RT1-B (RT1 class II, locus B)

Genes annotated directly: located in, ISS; IEA (9):
Bloc1s1, Bloc1s2, Bri3, Dram2, Gaa, Kxd1, Snapin, Sort1, Tmem150c

Genes annotated directly: is active in, ISO | located in, IEA (6):
Atp6v0d1, Atp6v1a, Atp6v1e1, Deptor, Slc7a11, Tbc1d7

Genes annotated directly: is active in, ISO | located in, IEA; ISO (7):
Abcd4, Lamtor2, Rragc, Vps11, Vps16, Vps33a, Vps41

Genes annotated directly: is active in, IEA; ISO (6):
- Gpr155 (G protein-coupled receptor 155)
- Lamtor4 (late endosomal/lysosomal adaptor, MAPK and MTOR activator 4)
- Mroh1 (maestro heat-like repeat family member 1)
- Nprl3 (NPR3-like, GATOR1 complex subunit)
- Sesn2 (sestrin 2)
- Tlr7 (toll-like receptor 7)

Genes annotated directly: located in, ISS; ISO (4):
Arf1, Atp1a1, Grn, Trpm2

Shown not to apply (1):
- Stx17 (syntaxin 17)

Further genes annotated to more specific terms (5):
- Mpeg1 (macrophage expressed 1)
- Nkg7 (natural killer cell granule protein 7)
- Rab30 (RAB30, member RAS oncogene family)
- Stx17 (syntaxin 17)
- Stxbp2 (syntaxin binding protein 2)
